Bone marrow_CT2_mature Natural killer
Homo sapiens, Harmonizome dataset HuBMAP ASCT+B Annotations

Link: http://purl.obolibrary.org/obo/CL_0000824
Set type: cell type
Association: gene-cell type associations from curated genetic association studies
Measurement: association by various assays and literature curation

Genes (10):
- CLIC3 (CLIC family member 3)
- CST7 (cystatin F)
- CTLA4 (cytotoxic T-lymphocyte associated protein 4)
- FCGR3A (Fc gamma receptor IIIa)
- FOXP3 (forkhead box P3)
- GZMA (granzyme A)
- GZMB (granzyme B)
- ISG20 (interferon stimulated exonuclease gene 20)
- KLRB1 (killer cell lectin like receptor B1)
- PRF1 (perforin 1)
